hsa-miR-1908-5p
Homo sapiens, DIANA-TarBase v9

Targets supported by Chimeric fragments (1):
- PKN2 (protein kinase N2)

Targets supported by HITS-CLIP (2):
CNKSR2, ASXL2

Targets supported by Luciferase Reporter Assay (2):
- APOE (apolipoprotein E)
- DNAJA4 (DnaJ heat shock protein family (Hsp40) member A4)

Targets supported by PAR-CLIP (21):
XPR1, RPUSD3, ZNF703, ATP5F1C, SUGP2, RACK1, CBX8, SMAD5, PRDM4, FOXM1, YAP1, VAMP3, APBB2, EEF1G, ZIC2, EIF4G2, SLC17A5, CCND1, KDELR1, ACAN, LURAP1L

Targets supported by qCLASH (8):
- CNN2 (calponin 2)
- MAML1 (mastermind like transcriptional coactivator 1)
- ZFP36L1 (ZFP36 like 1 zinc finger CCCH-type)
- RPS17 (ribosomal protein S17)
- TACC3 (transforming acidic coiled-coil containing protein 3)
- ARPC4 (actin related protein 2/3 complex subunit 4)
- MT-CO1 (mitochondrially encoded cytochrome c oxidase I)
- ARL8A (ARF like GTPase 8A)
